# [methionine synthase] reductase (NADPH) activity

Organism: Rattus norvegicus
Source: Gene Ontology annotations
Aspect: molecular function
Evidence codes: IBA biological aspect of ancestor; IEA electronic annotation; ISO sequence orthology; ISS sequence or structural similarity

Catalysis of the reaction: [methionine synthase]-cob(II)alamin + NADPH + H+ + S-adenosyl methionine = [methionine synthase]-methylcob(I)alamin + S-adenosylhomocysteine + NADP+.

Genes annotated directly (1):
- Mtrr (5-methyltetrahydrofolate-homocysteine methyltransferase reductase): enables, IEA; ISS; IBA; ISO

Identifier: GO:0030586
Synonyms: [methionine synthase]-cobalamin methyltransferase (cob(II)alamin reducing) activity
Parent terms: is a oxidoreductase activity, acting on metal ions, NAD or NADP as acceptor
